Transcription factor: FOXF2 (forkhead box F2)
Species: Homo sapiens
Database: ChEA3 tissue library, brain
Content: genes co-expressed with the factor in samples of this tissue

Co-expressed genes (300):
RP1-130L23.1, NPAS4, TEX101, TSPAN7, HLA-V, FAM50A, USP17L24, USP17L25, USP17L26, RP11-185J20.2, IMPDH1P11, ROCK1P1, RPL35AP, USP17L2, SLC22A24, MTND4P29, YJEFN3, TSPYL2, ANKRD30BL, RP11-183C12.1, KRTAP5-1, B3GNTL1P1, EGR3, SBF1P1, KRT8P42,
RP11-652G5.2, MUC6, ZSWIM5P3, USP17L22, MTUS2, PRR9, RP11-216M21.1, CACNA1B, TNRC18P1, RP11-702F3.2, KCNT1, SLC22A8, RP13-36G14.3, CHD5, RPSAP32, MFAP1P1, ZFHX3, AC026369.1, KAZALD1, SPTBN4, USP17L11, RPS12P20, NPIPB5, RPL5P19, GOLGA8B,
ATXN3, ANKRD24, TNFAIP6, TRANK1, CTD-2522E6.4, ARC, AP000438.4, ZNF70P1, SLC22A13, STUM, JAKMIP3, CACNA1D, FAM90A20, SLC38A11, CIT, CACNA1C, RP5-926E3.1, SNX18P4, DNAH1, PKNOX2, HMGB1P11, ZDHHC11B, GOLGA8A, PRPH2, RPS2P41,
OR5C1, RP11-434C1.5, PSMD7P1, SAFB2, GRIN1, RP11-118G23.4, MUSK, NR4A1, RP11-1212A22.1, FAM90A15, C12orf42, CTD-2207L17.1, OR13J1, ADARB2, SIAE, PKD1P5, DLGAP2, EGR4, ADGRB1, SH3PXD2A, CTD-2146O16.1, RPS26P30, SYCE1, BICDL1, AC006427.2,
EPB41L2, AC092933.3, MTCO1P19, FAM153B, CTD-3116E22.6, CICP4, RP11-958N24.1, ARHGAP29, MICAL3, AKR1C3, CYP4Z1, HYDIN2, COX6CP15, AC017028.1, ANKRD26P3, GPS2P2, TRPS1, RP11-10G15.4, RP3-405J10.5, PCNT, NRG3, DMAC1P1, AKR1B10, PNPLA7, RP11-350J20.9,
HRNR, ZNF469, LRRK1, PLCH2, DDX25, LST1, AC007875.2, RYR1, COLEC10, RP11-443P15.2, SRRM3, PLEC, CACNA1I, TSPOAP1, CYCSP44, OGFR, TRIM17, OFD1P1Y, DSCAML1, RIMBP2, DLGAP3, LMTK3, COL21A1, NPIPB3, AL589743.1,
CCDC57, RBPMS2P1, ABCA10, RGS12, AL596220.1, ABCC8, LUC7L2, NCOR2, CACNA1A, PITPNM2, C4orf50, OR6L1P, NAV2, SZT2, CACNG8, AC079753.4, GSG1L, CCDC136, WNK2, MROH1, CTAGE6, AC068279.3, CSMD1, PSG4, NQO1,
R3HDM1, PRSS51, SNRNP70, PLEKHG5, NPAS2, LENG8, CH17-472G23.4, SRRM2, KNOP1P4, FAM153A, RP11-11N6.1, VIPR1, IDUA, LOXHD1, SHANK1, MSC, AADACL2, CTC-398G3.6, SLC2A11, KCNB1, FOXF1, WASH5P, FAM90A1, MROH7, CT476828.20,
CCDC61, PPFIA3, CH17-431G21.1, IGSF9B, MT-ATP8, IGFBP5, LAMC3, PKD1P6, GAS2, MTCYBP23, PKD1P1, MYO18A, KYNU, GRIPAP1, GARNL3, CCPG1, CCDC144A, UNC80, MNMIP1, USP17L4, MUC4, KMT2D, MTND6P6, AKR1C2, TTBK1,
CHCHD3P2, MPRIP, EPHX1, RP11-293B7.1, CHRNA2, SLC24A4, CYP24A1, ZNF514, RPL19P14, AP3B2, TWIST1, CFAP46, RP11-556G22.1, MICALL2, RP11-146D12.6, RP11-327I22.3, PCLO, MUC20P1, PTGS2, VPS53, ZSCAN23, RP11-459O16.7, SCGB3A2, NPIPA1, CEP164,
NPIPB4, SHANK2, FLI1, KRT8P31, SMLR1, DENND3, EDN3, TTN, RAB3IL1, TRPM2, RP11-231C14.4, SIX1, HRH2, FOSB, CABP1, TSPY5P, ZDHHC8, ENG, ELFN2, YLPM1, DYNC2I1, TCHH, MIB2, RP11-1212A22.4, BAIAP2,
CYP2A7, RAP1GAP, ABCA9, MGRN1, CICP14, MUC3A, CPED1, ATP2B3, MAGI2, TLK2P1, USP17L7, USP9YP1, GIT2, CTB-47B8.5, JCAD, KALRN, CCDC144BP, CARD16, RP11-5A19.5, CATSPER2, INTS1, AC110754.3, AC009299.4, GOLGA6L5P, COL13A1
